AKNA (AT-hook transcription factor)
Homo sapiens, TransmiR v3, ChIP-seq

Level 1: binding at a predicted promoter (6):
- hsa-mir-153-1
- hsa-mir-12136
- hsa-mir-4793
- hsa-mir-340
- hsa-mir-7-3
- hsa-mir-626

Level 2: binding at a promoter supported by high-throughput data (2):
- hsa-mir-1253
- hsa-mir-4485
